positive regulation of lipase activity
Homo sapiens, Harmonizome dataset GO Biological Process Annotations 2023

Any process that increases the frequency, rate or extent of lipase activity, the hydrolysis of a lipid or phospholipid. (Gene Ontology, GO_0060193)

Link: http://amigo.geneontology.org/amigo/term/GO_0060193
Set type: biological process
Association: gene-biological process associations from curated gene annotations
Measurement: association by literature curation

Genes (10):
- PDPK1 (3-phosphoinositide dependent protein kinase 1)
- RHOC (ras homolog family member C)
- APOC2 (apolipoprotein C2)
- PLA2G5 (phospholipase A2 group V)
- FGFR1 (fibroblast growth factor receptor 1)
- RHOA (ras homolog family member A)
- PNLIP (pancreatic lipase)
- FGFR3 (fibroblast growth factor receptor 3)
- PLIN5 (perilipin 5)
- FGFR2 (fibroblast growth factor receptor 2)
